CREB3L3 (cAMP responsive element binding protein 3 like 3)
Homo sapiens, ChEA3 tissue library, innate immunity

Content: genes co-expressed with the factor in samples of this tissue

Co-expressed genes (300):
CYP7A1, LUZP4P1, VN1R36P, OR6C71P, F11, IGKV2OR2-7, IGKV2OR2-7D, RP11-715F10.6, CST12P, CRISP2, ZYG11AP1, AC002542.2, RP11-740C1.2, USP17L11, OTOR, VHLL, CHRM1, CWH43, TRIML1, RP11-567B20.2, ANKRD30A, IL20RA, OFD1P9Y, OR4C11, SNAI1P1,
GIPC2, GC, RP11-698E18.1, SHISA6, RBMY2OP, FAM90A28P, RP11-374I15.1, CGB2, YTHDF1P1, RP11-68D16.1, CEACAMP11, RP11-53M11.5, RP11-1217F2.9, RP11-1O7.1, OR4N2, RP1-81D8.5, OR13C7, AP000563.2, CHRNB3, ADH1A, CFHR5, FEZF1, MARK2P5, CA7, PSG11,
AC133551.1, RPS4XP12, OR2A5, TP53TG3F, FEM1AP3, OR14I1, AC000374.1, RP11-304C16.3, SLC22A7, RP11-483E23.3, AC005033.6, TPSG1, KRTAP12-3, RP11-315O8.1, AMMECR1LP1, CRISP1, OR10K1, RP11-1072N2.4, SEPTIN10P1, CTC-499B15.1, GPATCH11P1, RP11-180I4.1, RP11-1217F2.21, RP11-468N14.4, PROP1,
MRPL45P1, RP11-163O19.3, RP11-459D22.1, KRTAP29-1, RBMY2KP, GIMD1, OR56A7P, OR5G4P, OR4F15, RP11-355K23B.1, RBMY1A1, PHKG1P2, RP11-304C16.2, SLC9B1P2, RP11-614F17.1, CTD-2526L21.3, RBMY1HP, AC138472.4, OR51A9P, OR5H1, OR51A3P, OR1AA1P, AP000403.3, HMGCS2, AC092642.1,
RP11-361A23.2, FTLP13, RBMY2QP, RBMY2YP, RP11-465I4.3, AL591704.9, RP5-1193P9.2, CT47A11, USP9YP25, SLC25A1P4, RBBP8NL, KRTAP12-1, RFPL4AP7, MED15P6, RP5-1114G22.1, CTAGE13P, PHKBP2, XXYAC-YR12DB5.1, RP11-344A7.1, CYCTP, IL6RP1, RP11-652G5.1, MOB1AP1, OR52E3P, OR1E3,
POU5F1P7, RP11-536C10.14, TRIAP1P1, IGHVIII-47-1, OR2U1P, RP11-356O22.4, IGKV3-25, TSPYL2, MTND2P30, RPSAP35, PNPLA4P1, RP11-69I13.1, AC136612.1, RP11-654F3.1, OR7E43P, COX7A2P2, IGHV1OR21-1, CTD-2230M5.1, FTH1P6, AC079355.1, RP11-513O17.1, RP11-359P18.6, RP11-626K17.5, RP11-12L8.2, RP11-1217F2.17,
CTC-559E9.9, RP11-321E2.12, AC092580.1, PSMC1P13, RP11-401F2.2, MAPKAPK5P1, LRRC34P1, RP11-485B17.9, TSPY14P, C2orf69P2, NDUFA12P1, OR2T7, MTCO3P24, KMT5AP1, INTS6P1, RP11-480G7.3, HNRNPA1P69, MTND2P4, NF1P10, LDHBP3, RP4-808O4.2, CTD-2119L1.1, RP11-1180F24.1, SLC4A1, TSPY8,
OR4D2, RP11-87O11.1, PCDHA13, LRRC37A14P, RP11-640I15.2, KRTAP13-5P, LRRC30, OR4A2P, ATP6V0A4, FAM90A15, RP3-323B6.1, OPN1MW3, RPL36AP35, DDX43P2, MBD3L5, MTND1P22, OR5M4P, CYP2G2P, SLC35G3, BCLAF1P2, SAGE2P, MTCO2P19, RP11-252O18.3, ZNF619P1, SPMIP7,
OR7E24, OR4T1P, RP11-738O11.13, RP11-815J4.5, SLC25A1P2, RP11-165D20.1, OR7E104P, HIGD1AP8, AC005008.3, RP11-52B19.8, RP11-459D20.1, OR4K12P, KRT82, ARHGEF10, OR10J6P, CTB-118P15.3, RP11-118H4.3, RBMX2P5, RP11-339A11.1, OR2A25, MTND5P21, LIPK, CTB-60B18.15, FABP5P13, OR7E83P,
FGF12, YPEL5P3, GS1-164F24.1, LYPLA1P1, RPL21P50, OR5J2, UBTFL10, RP11-403N16.5, UBQLN3, RP11-571I18.2, DUXAP11, CTBP2P1, GARS1P1, RP5-875O13.7, OR2A15P, HMGB1P47, TTLL5, THAP12P6, HAS2, AGGF1P9, RPL23AP39, AP000567.27, XKRYP6, RP11-439M15.1, RP11-723C11.2,
AF277315.19, MAP1LC3P, MTND3P1, CDIPTOSP, CHORDC1, RP13-379L11.3, MGAT4D, RNF152, TERF1P1, USP9YP27, RP11-44I10.5, RP4-785J1.1, KRTAP22-1, OR7E10P, RP11-350E12.6, MMP26, RP11-170L9.1, RP6-24A23.6, RP11-32D4.1, RP11-146F11.2, MTND5P29, IFNL4, INTS4P1, BPIFB5P, MARVELD3,
CTD-2526A2.6, TMCC1P1, CATSPER4, RP11-21C4.5, RP11-597M17.3, GMFBP1, MTND2P31, CTA-326K9.1, LA16C-2F2.5, PARP1P2, DSTNP4, AC078974.2, CTD-2014N11.3, U66059.29, AC006335.6, OR4F14P, CR392000.1, OR9I2P, OR5M9, RPL5P25, TAS2R41, LALBA, RPL7AP69, PIEZO1P2, TTR
